PD091311
Homo sapiens, Probes & Drugs

Targets (4):
- OPRD1 (opioid receptor delta 1): cellular pActivity 5.27
- OPRK1 (opioid receptor kappa 1): cellular pActivity 6.2
- OPRL1 (opioid related nociceptin receptor 1): cellular pActivity 7.08
- OPRM1 (opioid receptor mu 1): cellular pActivity 5.28
